Organism: Arabidopsis thaliana
Source: Gene Ontology annotations
Aspect: biological process
Evidence codes: IEA electronic annotation; IGI genetic interaction; IMP mutant phenotype; NAS non-traceable author statement; TAS traceable author statement

Genes annotated directly (35):
- ABIL1 (ABI-1-like 1): acts upstream of or within, TAS PMID:15653407
- ABIL3 (ABL interactor-like protein 3): acts upstream of or within, IMP PMID:20345606
- AGY1 (Albino or Glassy Yellow 1): acts upstream of or within, IMP PMID:20194926
- ARP2 (actin related protein 2): acts upstream of or within, IMP PMID:15296761
- AT1G19835 (filament-like protein (DUF869)): acts upstream of or within, IMP PMID:27768706
- AT1G68360 (C2H2 and C2HC zinc fingers superfamily protein): acts upstream of or within, IMP PMID:25640859 | involved in, IEA
- AT5G45190 (Cyclin family protein): acts upstream of or within, IMP PMID:17468259 | involved in, IEA
- ATB' GAMMA (Protein phosphatase 2A regulatory B subunit family protein): acts upstream of or within, IGI with CPR5 PMID:21571669
- BIN4 (double-stranded DNA binding protein): acts upstream of or within, IMP PMID:18055605
- BLT: acts upstream of or within, IMP PMID:19626137
- BRK1 (BRICK1): acts upstream of or within, IMP PMID:15653407
- CPR5 (CPR5 protein): acts upstream of or within, IMP PMID:9338960 | involved in, IEA
- CRK: acts upstream of or within, IMP PMID:12690443
- CYCT1;4 (Cyclin family protein): acts upstream of or within, IMP PMID:17468259 | involved in, IEA
- DIS1 (Actin-like ATPase superfamily protein): acts upstream of or within, IMP PMID:15012260
- DIS2 (Arp2/3 complex, 34 kD subunit p34-Arc): acts upstream of or within, NAS PMID:1843415
- E2F1 (E2F transcription factor 1): acts upstream of or within, IMP PMID:16514015
- ENO1 (enolase 1): acts upstream of or within, IMP PMID:19223001
- GRL (transcription activator): acts upstream of or within, IMP PMID:15296761; IMP PMID:8313475
- GTL1 (GT-2-like 1): acts upstream of or within, IMP PMID:19717615
- HDG2 (homeodomain GLABROUS 2): acts upstream of or within, IMP PMID:19626137
- KINESIN-13A (P-loop containing nucleoside triphosphate hydrolases superfamily protein): acts upstream of or within, IMP PMID:15574882 | involved in, IMP PMID:25232944
- MYA1 (myosin 1): acts upstream of or within, IGI with XIK, MYA2 PMID:22672737
- MYA2 (myosin 2): acts upstream of or within, IGI with MYA1, XIK PMID:22672737
- MYB5 (myb domain protein 5): acts upstream of or within, IMP PMID:19136646
- MYB80 (myb domain protein 103): acts upstream of or within, IMP PMID:12848824
- PEL3 (HXXXD-type acyl-transferase family protein): acts upstream of or within, IMP PMID:19626137
- PIR121 (transcription activator): acts upstream of or within, IMP PMID:15296761
- RBR1 (retinoblastoma-related 1): acts upstream of or within, IMP PMID:16361519
- RPS13A (ribosomal protein S13A): acts upstream of or within, IMP PMID:10849343
- SCAR2 (SCAR homolog 2): acts upstream of or within, TAS PMID:15653407; IMP PMID:17267444
- SPI (BEACH-DOMAIN HOMOLOG A1): acts upstream of or within, IMP PMID:12690443
- SVB (plant/protein (Protein of unknown function, DUF538)): acts upstream of or within, IMP PMID:19626137
- TMM (Leucine-rich repeat (LRR) family protein): involved in, IMP PMID:24553751
- XIK (myosin family protein with Dil): acts upstream of or within, IMP PMID:17458634; IGI with MYA1, MYA2 PMID:22672737

Genes annotated directly: involved in, IEA (5):
ZFP6 ZFP5 GIS GIS2 ZFP8

Shown not to apply (1):
- MYB80 : involved in, IMP PMID:17727613

Further genes annotated to more specific terms (27):
- KAK (HECT ubiquitin protein ligase family protein KAK)
- HDG12 (homeodomain GLABROUS 12)
- WVD2 (TPX2 (targeting protein for Xklp2) protein family)
- IQD19 (IQ-domain 19)
- TRY (Homeodomain-like superfamily protein)
- MYB23 (myb domain protein 23)
- STI (AAA-type ATPase family protein)
- DL1 (dynamin-like protein)
- PFT1 (phytochrome and flowering time regulatory protein (PFT1))
- BLI (BLISTER)
- AT5G65530 (Protein kinase superfamily protein)
- MYB106 (myb domain protein 106)
- AN (NAD(P)-binding Rossmann-fold superfamily protein)
- ERH3 (P-loop containing nucleoside triphosphate hydrolases superfamily protein)
- CML42 (calmodulin like 42)
- SKD1 (AAA-type ATPase family protein)
- CER10 (3-oxo-5-alpha-steroid 4-dehydrogenase family protein)
- UVI4 (uv-b-insensitive 4)
- ZWI (kinesin-like calmodulin-binding protein (ZWICHEL))
- ELC (Ubiquitin-conjugating enzyme/RWD-like protein)
- SFR6 (sensitive to freezing 6)
- GL3 (basic helix-loop-helix (bHLH) DNA-binding superfamily protein)
- FZR2 (FIZZY-related 2)
- SGA2 (ASF1 like histone chaperone)
- AT2G46600 (Calcium-binding EF-hand family protein)
- HDG11 (homeodomain GLABROUS 11)
- ASF1B (anti- silencing function 1b)

GO term: trichome morphogenesis
The process in which the structures of a hair cell (trichome) cell are generated and organized. This process occurs while the initially relatively unspecialized epidermal cell is acquiring the specialized features of a hair cell. An example of this process is found in Arabidopsis thaliana.
Identifier: GO:0010090
Synonyms: trichome cell morphogenesis during differentiation
Parent terms: is a cell morphogenesis; part of trichome differentiation; part of plant epidermis morphogenesis
Child terms with annotated genes: trichome branching (31); trichome papilla formation (3)
